mmu-miR-295-3p
Mus musculus, RegNetwork

Targets (800):
1600012H06Rik, 4921539E11Rik, 5730460C07Rik, 6030458C11Rik, 6430571L13Rik, Aak1, Abca1, Abca5, Abhd3, Acat2, Acat3, Acbd5, Acer2, Acer3, Adam9, Adamts18, Aebp2, Aff4, Afg1l, Agbl5, Agfg2, Ago1, Agps, Agr2, Agtpbp1,
AI987944, Ak2, Akap6, Akt1, Aktip, Alkbh5, Alx4, Anapc16, Angel2, Ank2, Ankrd13b, Ankrd13c, Ankrd17, Ankrd33b, Ankrd44, Ankrd52, Ano6, Apbb2, App, Arel1, Arhgap24, Arhgap26, Arhgef17, Arhgef18, Arhgef28,
Arid4a, Arid4b, Arih1, Arl4c, Armcx6, Arnt2, Arx, Asap1, Asf1a, Asf1b, Ash1l, Asxl2, Atad2, Atad2b, Ate1, Atf6b, Atg7, Atp11c, Atp2b2, Atp2c1, Atp8a1, AW146154, Bahd1, Bambi, Baz2b,
BC013529, BC018507, BC037034, Bcl11a, Bcl11b, Bcl2, Bcl2a1a, Bcl2a1b, Bcl2a1d, Bcl2l11, Bcl6, Bhmt, Bicd2, Blmh, Brms1l, Btg1, C2cd2, C87436, Cacul1, Cadm2, Calm1, Camk2n1, Camta1, Camta2, Caprin2,
Capzb, Cavin3, Cc2d1a, Ccar2, Ccdc88a, Ccnd1, Ccnd2, Ccng2, Ccnj, Ccnt2, Ccp110, Cd226, Cdc26, Cdc27, Cdca7, Cdh13, Cdh20, Cdk19, Cdk2, Cdkn1a, Celf2, Cfl2, Cgas, Chd9, Chmp4c,
Chn2, Chst10, Cibar1, Clcn4, Clic4, Clip4, Clock, Clxn, Cnga2, Cnot12, Cnot6l, Cntnap1, Col17a1, Cops5, Coq10b, Coro2b, Cpeb1, Creb1, Crebrf, Crk, Crot, Crtc2, Csnk1g1, Csrp2, Ctsa,
Cxadr, Cxcr4, Cyb561d1, Cybb, Cyfip2, D030056L22Rik, Dapk2, Dazap2, Dcaf6, Dcaf7, Dcaf8, Dcp2, Dctn4, Dcun1d1, Ddhd1, Ddias, Dennd2d, Dennd5b, Derl2, Det1, Dgke, Dhx40, Dkk1, Dlg2, Dlx6,
Dmtf1, Dnah7a, Dnaja2, Dnajc18, Dnajc27, Dnase2a, Dnmt1, Dock2, Dpp3, Dpp8, Dpysl5, Drd1, Dscam, Dusp2, Dync1li2, Dynlt2b, Dyrk2, E2f2, E2f5, E2f7, Ear6, Ect2, Ednrb, Eeig1, Efnb3,
Eif4b, Eif4e2, Eif5a2, Eif5b, Elac1, Elavl2, Elf4, Elk3, Elk4, Eloa, Elovl6, Enkd1, Epha2, Epha5, Epha7, Eppin, Erbin, Eri1, Esr1, Etv1, Ezh1, F3, Fam117a, Fam117b, Fam13c,
Fam168a, Fam168b, Fam219b, Fam229b, Fasl, Fbxl3, Fbxl4, Fbxo10, Fbxo11, Fbxo41, Fcho2, Fcrl1, Fgd4, Fgd5, Fgf10, Fgf15, Flt1, Fmr1, Fndc3a, Fndc3b, Foxf2, Foxj2, Foxj3, Frmd4a, Fxr1,
Fyco1, Fyn, Gabpb1, Gas2, Gigyf1, Glce, Glod4, Gm13749, Gnal, Gnb5, Golga1, Gpc6, Gpr146, Gpr158, Gpr6, Grhl2, H3f3a, Hapstr1, Hddc3, Hells, Hhip, Hic2, Hif1a, Hif1an, Hip1,
Hivep2, Hlf, Hmbox1, Hnrnpa2b1, Hnrnpf, Hnrnpul2, Hs2st1, Huwe1, Hycc2, Igf2bp1, Igsf10, Ikzf2, Il25, Il6st, Inhbb, Ino80, Ino80d, Inpp1, Ip6k1, Iqsec1, Irf2, Irf2bp2, Irf9, Itch, Itfg1,
Itgb4, Itgb8, Itsn2, Jazf1, Josd1, Jpt1, Jtb, Kat2b, Kbtbd8, Kcna1, Kdm1b, Kdm2a, Kdm3a, Kif13a, Kif16b, Kif1b, Kif26b, Kif3b, Klf6, Klhl18, Klhl2, Klhl20, Kmt2a, Kmt2c, Kmt5b,
Kpna2, Kremen1, Lactb2, Lama3, Lamp2, Large2, Larp4, Lats2, Lbp, Lclat1, Lcorl, Lefty1, Lefty2, Lhx6, Lhx8, Lif, Lin52, Lmo3, Lmx1a, Lpcat2, Lrp4, Lrp8, Lrrc28, Ltap1, Luc7l2,
Luzp1, Lypd6, Lyzl1, Magi3, Maml1, Map1b, Map3k1, Map3k11, Map3k14, Map3k2, Mapk9, Marchf11, Marchf8, Mat2b, Mbd2, Mbnl2, Mbnl3, Mcl1, Mecp2, Med12l, Mef2a, Mef2c, Metap1, Mex3a, Mfap3l,
Mfn2, Mga, Mier1, Mier3, Miga2, Mims1, Mink1, Miso1, Mixl1, Mknk2, Mkrn1, Mllt6, Mmp23, Mmp24, Mnt, Mpc1, Mrps25, Msl1, Mterf4, Mtf1, Mtm1, Mtmr3, Mtmr4, Mturn, Mtus1,
Mxd3, Mxi1, Mycn, Mylk, Myrf, Myt1l, Naa30, Nanos1, Napepld, Nbea, Ncoa1, Ncoa7, Nectin3, Nek9, Nelfe, Neo1, Neurod1, Neurod6, Neurog3, Nfat5, Nfatc3, Nfia, Nfib, Nfya, Ngrn,
Nhsl3, Nol4, Nol7, Npas3, Nr2c1, Nr2c2, Nr2f2, Nrarp, Nrxn1, Nsd3, Nsmce2, Nufip2, Oga, Olfm3, Olig2, Opcml, Ormdl3, Osbp2, Osbpl5, Osm, Ostm1, Otud4, Oxr1, P2rx4, Pabir1,
Pafah1b1, Pak2, Pak3, Pak5, Pan3, Pank3, Papola, Pard3, Parp6, Parp8, Pax6, Pbx3, Pcdha10, Pcdha11, Pcdha12, Pcdha9, Pcdhac1, Pcdhac2, Pcyt1b, Pde3b, Pdia6, Peak1, Pfkp, Pfn2, Pgbd5,
Phf2, Phf6, Phf7, Phlpp2, Phyhipl, Pik3r3, Pikfyve, Pip4k2a, Pip4k2c, Pkia, Plagl2, Plekha3, Plekhm1, Plk4, Pogk, Polq, Pou6f1, Ppargc1a, Ppfia2, Ppm1b, Ppp1r3e, Ppp1r9a, Ppp3r1, Ppp6c, Pramel25,
Prdm16, Prdm4, Prdm8, Prkd1, Prr14l, Prr16, Prrg1, Prrx1, Ptchd1, Pten, Ptpn21, Ptpra, Ptprd, Ptprj, Pus3, Pxylp1, Qki, Qtman, Rab11a, Rab11fip1, Rab11fip5, Rab12, Rab22a, Rab28, Rab6a,
Rab8b, Rabep1, Rad23b, Ralgds, Rapgefl1, Rasa2, Rassf2, Rb1, Rb1cc1, Rbbp6, Rbbp7, Rbl1, Rbl2, Rbm33, Rc3h2, Reep3, Rell1, Reps2, Retreg3, Rgl1, Rgma, Rgmb, Rgs7bp, Rhoc, Rhod,
Rhov, Rictor, Rlim, Rnase2a, Rnf150, Rnf216, Rnf38, Rnf44, Rnf6, Rnps1, Rock2, Rora, Rorb, Rps6ka1, Rps6ka5, Rragd, Rsbn1, Rsbn1l, Rsf1, Rsrc2, Rtn1, Rubcn, Runx1, Ryr2, Sar1b,
Sash1, Sbno1, Scg5, Scml2, Scn1a, Scn5a, Scn8a, Scrt2, Sdc1, Sema4c, Serpine1, Sertad2, Set, Setbp1, Sf3b1, Sfrp2, Sgip1, Sh3tc2, Shc4, Sik1, Sike1, Sipa1l3, Sirt7, Skida1, Skor1,
Slain2, Slc16a12, Slc16a9, Slc22a23, Slc24a2, Slc25a27, Slc2a4, Slc40a1, Slc49a4, Slc6a15, Slc6a5, Slc6a9, Slc7a11, Slmap, Smad2, Smarcc2, Snrk, Snw1, Snx12, Snx30, Snx5, Snx8, Sos1, Sp3, Spop,
Srbd1, Srcin1, Srek1, Srsf12, Ss18l1, Ssh3, Ssx2ip, St3gal1, St8sia2, St8sia3, Stc1, Steep1, Stk38l, Stx8, Stxbp5, Stxbp5l, Suv39h1, Syap1, Syde1, Synj2, Synpr, Taf12, Tal1, Tanc2, Taok1,
Taok2, Tapt1, Tardbp, Tbc1d8b, Tcf20, Tcf4, Tcp11l2, Tdh, Tesk2, Tet2, Tet3, Tfap4, Tfb1m, Tfg, Tgds, Tgfbr2, Tgfbrap1, Thoc2, Tiam1, Tiam2, Tiparp, Tlcd3a, Tle4, Tmcc1, Tmem116,
Tmem123, Tmem150a, Tmem176a, Tmem248, Tmem260, Tmem64, Tmod2, Tmprss11f, Tmtc1, Tmub2, Tnfaip1, Tnfrsf12a, Tnfrsf21, Tnks2, Tnrc6b, Tnrc6c, Tob2, Tor1b, Tox, Tox3, Trhde, Triap1, Trim2, Trim66, Trir,
Trp53inp1, Trp53inp2, Trp63, Trps1, Trpv6, Tshz3, Tslp, Ttc39b, Ttc9, Tusc2, Twf1, Txnip, Uap1, Ube2b, Ube2j1, Ube2q2, Ube2r2, Ube2w, Ube3a, Ube3c, Ubfd1, Ubl7, Ublcp1, Ubn2, Ubr3,
Ubr5, Ubxn2b, Uchl1, Uevld, Ulk1, Unk, Unkl, Upp2, Usp24, Usp42, Usp46, Vash2, Vegfa, Vim, Vldlr, Vsx1, Wac, Wdr1, Wdr37, Wdr45, Wdr59, Wdr7, Wee1, Wfs1, Wnt9b,
Xrn1, Xrn2, Yod1, Ypel2, Ythdf3, Ywhaz, Zbtb11, Zbtb18, Zbtb37, Zbtb4, Zbtb41, Zbtb43, Zbtb44, Zbtb47, Zbtb5, Zbtb6, Zbtb7a, Zbtb9, Zcchc24, Zdhhc17, Zdhhc8, Zdhhc9, Zfhx4, Zfp148, Zfp280d,
Zfp362, Zfp367, Zfp385a, Zfp420, Zfp46, Zfp512b, Zfp608, Zfp661, Zfp668, Zfp697, Zfp704, Zfp800, Zfp827, Zfp91, Zfp952, Zfpm2, Zfta, Zfx, Zfyve26, Zic3, Zkscan1, Zmpste24, Zmynd11, Znfx1, Znrf3
